Organism: Homo sapiens
Source: Gene Ontology annotations
Aspect: biological process
Evidence codes: IEA electronic annotation; IMP mutant phenotype

Genes annotated directly (4):
- RTF2 (replication termination factor 2): involved in, IMP PMID:29290612
- DDI2 (DDI proteasomal shuttling factor 2): involved in, IMP PMID:29290612; IEA
- DDI1 (DDI proteasomal shuttling factor 1): involved in, IMP PMID:29290612; IEA
- DDIAS (DNA damage induced apoptosis suppressor): involved in, IMP PMID:24214091

GO term: regulation of DNA stability
Any process that modulates the stability of DNA.
Identifier: GO:0097752
Parent terms: is a regulation of biological quality
